GO0016998 cell wall macromolecule catabolic process
Homo sapiens, miEAA, miRWalk GO mature

microRNAs (14):
hsa-miR-340-5p hsa-let-7b-5p hsa-miR-192-5p hsa-miR-26b-5p hsa-miR-375-3p hsa-miR-221-3p hsa-miR-128-3p hsa-miR-27a-3p hsa-miR-101-3p hsa-miR-148a-3p hsa-miR-124-3p hsa-miR-181a-5p hsa-miR-335-5p hsa-miR-148b-3p
